Organism: Macaca mulatta
Source: Gene Ontology annotations
Aspect: cellular component
Evidence codes: IBA biological aspect of ancestor; IEA electronic annotation

Genes annotated directly (2):
- TMEM115 (transmembrane protein 115): is active in, IBA | located in, IEA
- TMEM87A (transmembrane protein 87A): is active in, IBA | located in, IEA

Genes annotated directly: located in, IEA (47):
- GOLPH3 (golgi phosphoprotein 3)
- ST3GAL2 (ST3 beta-galactoside alpha-2,3-sialyltransferase 2)
- CHPF (chondroitin polymerizing factor)
- INPP5E (inositol polyphosphate-5-phosphatase E)
- HACE1 (HECT domain and ankyrin repeat containing E3 ubiquitin protein ligase 1)
- ST3GAL1 (ST3 beta-galactoside alpha-2,3-sialyltransferase 1)
- B4GALT6 (beta-1,4-galactosyltransferase 6)
- B4GALT2 (beta-1,4-galactosyltransferase 2)
- SAR1A (secretion associated Ras related GTPase 1A)
- UXS1 (UDP-glucuronate decarboxylase 1)
- A0A5F7ZUL7
- B4GALT5 (beta-1,4-galactosyltransferase 5)
- FUT9 (fucosyltransferase 9)
- ST3GAL3 (ST3 beta-galactoside alpha-2,3-sialyltransferase 3)
- GALNT1 (polypeptide N-acetylgalactosaminyltransferase 1)
- ST3GAL4 (ST3 beta-galactoside alpha-2,3-sialyltransferase 4)
- CSGALNACT1 (chondroitin sulfate N-acetylgalactosaminyltransferase 1)
- CSGALNACT2 (chondroitin sulfate N-acetylgalactosaminyltransferase 2)
- CHSY3 (chondroitin sulfate synthase 3)
- MOB4 (MOB family member 4, phocein)
- CHSY1 (chondroitin sulfate synthase 1)
- LOC722582
- B4GALT3 (beta-1,4-galactosyltransferase 3)
- FUT8 (fucosyltransferase 8)
- SLC30A5 (solute carrier family 30 member 5)
- RAB21 (RAB21, member RAS oncogene family)
- GOLPH3L (golgi phosphoprotein 3 like)
- A0A5F7ZJX0
- B4GALT4 (beta-1,4-galactosyltransferase 4)
- HSPE1 (heat shock protein family E (Hsp10) member 1)
- GAL3ST4 (galactose-3-O-sulfotransferase 4)
- GAL3ST3 (galactose-3-O-sulfotransferase 3)
- B4GALNT3 (beta-1,4-N-acetyl-galactosaminyltransferase 3)
- CHPF2 (chondroitin polymerizing factor 2)
- SORT1 (sortilin 1)
- NSG1 (neuronal vesicle trafficking associated 1)
- ATP2C1 (ATPase secretory pathway Ca2+ transporting 1)
- ST6GAL1 (ST6 beta-galactoside alpha-2,6-sialyltransferase 1)
- PSENEN (presenilin enhancer, gamma-secretase subunit)
- B4GALT7 (beta-1,4-galactosyltransferase 7)
- ST6GAL2 (ST6 beta-galactoside alpha-2,6-sialyltransferase 2)
- FUT1 (fucosyltransferase 1)
- B4GALNT4 (beta-1,4-N-acetyl-galactosaminyltransferase 4)
- GALNT2 (polypeptide N-acetylgalactosaminyltransferase 2)
- FUT7 (fucosyltransferase 7)
- SAR1B (secretion associated Ras related GTPase 1B)
- SCFD1 (sec1 family domain containing 1)

Genes annotated directly: is active in, IBA (15):
- A0A5F7ZAX7
- F7GDU5
- GOLGA2 (golgin A2)
- LOC100427840 (golgin subfamily A member 6C)
- LOC100430266 (golgin subfamily A member 8J)
- LOC114679463 (golgin subfamily A member 6C-like)
- LOC695266
- LOC698672 (golgin subfamily A member 8C)
- LOC706794 (golgin subfamily A member 6C-like)
- LOC707197 (golgin subfamily A member 6C)
- LOC713596 (golgin subfamily A member 6C)
- LOC715898 (golgin subfamily A member 6C)
- LOC716687 (golgin subfamily A member 6C)
- LOC720574 (golgin subfamily A member 8B-like)
- LOC722977 (golgin subfamily A member 8M)

Further genes annotated to more specific terms (2):
- SGMS1 (sphingomyelin synthase 1)
- SLC30A7 (solute carrier family 30 member 7)

GO term: Golgi cisterna membrane
The lipid bilayer surrounding any of the thin, flattened compartments that form the central portion of the Golgi complex.
Identifier: GO:0032580
Synonyms: Golgi apparatus cisterna membrane; Golgi stack membrane
Parent terms: is a organelle membrane; part of Golgi cisterna
Child terms with annotated genes: Golgi cis cisterna membrane (2); Golgi medial cisterna membrane (1); Golgi trans cisterna membrane (2)
